Organism: Homo sapiens
Source: DISEASES (Jensen lab), knowledge channel; confidence from 1 to 5

Genes annotated directly (1):
- ADGRE2 (adhesion G protein-coupled receptor E2): confidence 5, MedlinePlus

Term: vibratory urticaria
A physical urticaria that is characterized by itching, reddish skin and swelling within minutes of local exposure to dermal vibration and that has material basis in heterozygous mutation in the ADGRE2 gene on chromosome 19p13.
Identifier: DOID:1554
Synonyms: ADGRE2-RELATED CONDITION; AUTOSOMAL DOMINANT VIBRATORY URTICARIA; VBU; VIBRATORY ANGIOEDEMA
Parent terms: is a physical urticaria; is a angioedema
